Organism: Homo sapiens
Source: ChEA3 tissue library, liver
Content: genes co-expressed with the factor in samples of this tissue

Co-expressed genes (300):
ZNF776 ZNF135 BRAF ZNF256 ZNF84 ZNF17 RPL5P7 ZNF417 ZNF606 UBN2 SF3B1 ZNF594 ZNF671 AC009948.7 ZNF577 SP3 BNIP3P27 ZNF197 ZNF264 ZNF419 KIDINS220 FBXW7 SMARCAD1 PCF11 ZIK1
GJA1P1 ELOCP19 RP11-392E22.3 ZNF711 ZNF329 CTC-471F3.5 HFM1 UTRN RPS24P12 ZNF224 VPS13A ZNF551 ZNF182 C19orf18 ZNF625 EEF1A1P5 INO80D RBM33 ATAD2B ZNF543 ZNF548 BLTP1 RP11-109L13.5 ZNF304 RP11-520B13.8
AC007041.2 RPL23AP35 BAZ2B FIGN CTD-2027I19.2 ZSCAN12 RP11-759A9.2 CTBP2P7 ZNF586 PJVK PARD3B SENP6 SPCS2P3 AC012066.1 TAS2R39 DYRK1A GTF2IP14 BRWD1 ZNF667 TPT1P8 RP11-525G12.1 CTAGE12P YBX1P8 NPIPB9 HYDIN2
NIP7P2 RP11-50B3.1 CNN2P9 RIF1 VPS54 AC004854.5 MTHFD2P6 DDX17 LNPEP DMTF1 OR1L6 RPL23AP29 AC013410.1 ZNF514 GTF3AP5 RPL7AP10 AC007386.3 MTF2 KANSL1 RP11-107C10.1 ZNF841 ZNF549 MTX3 NFAT5 PHB1P6
HMGN1P12 RP11-109M19.4 PIKFYVE PPATP1 CTD-2535L24.2 COX5BP3 ALDH7A1P2 GS1-124K5.2 THAP12P4 CDK13 ZNF445 CTC-559E9.9 RP11-674I16.1 IFNWP15 ZNF134 DDX50P1 RP11-546M4.1 ZFYVE16 CCT7P2 VPS13B AC019097.7 ZNF772 CTA-313A17.2 TIGD7 BRD1
CLDN24 ZNF8 RP4-669B10.6 ZNF507 AC017028.1 RPS3P7 SPDYE4 DDX3P2 RP11-731D1.3 ANKRD17 AC138645.2 TSC1 RP11-174O3.4 TPM3P7 PNISR RP11-102M11.1 KATNBL1P6 AC073150.6 MKRN5P AC018442.1 ZNF234 KCTD9P5 MTCO1P30 RPS20P1 RP11-329J18.4
RP4-733B9.1 ZNF211 AC074141.1 HMGN1P28 ZNF737 RP11-476C8.2 VN1R51P ZNF225 CCDC160 SPATA31H1 RIMKLBP1 PUM2 SETP21 SCAF8 KDM3B RP11-366M4.11 TMSB4XP1 RP11-50D9.4 RPL7P14 TIA1 CCDC172 RP11-263I1.1 OLFM5P UBR5 SDHDP2
RP11-159H10.1 MARCHF7 VDAC1P13 CHD9 RP11-544A12.5 SPATA31D5P ZFP30 KRIT1 TTC17 AC125232.1 RP11-75A9.3 ATXN1L TMEM252 RP11-393N21.1 OR5AW1P AC017079.3 AC006960.5 ZNF235 OGA AC004945.1 OR2AE1 PPP2R2DP1 MSL1 ZSCAN18 WDFY3
ZNF730 UGT1A12P RP11-995C19.2 USP34 BDP1 RBM44 TSGA10 ZFP14 CTD-2007H13.1 RP11-47I22.4 CYP3A51P NKTR ZNF266 AFF1 LL0XNC01-240C2.1 RBM22P4 SETP12 WDR48 BIRC6 RP1-96H9.5 RPL23AP90 ZNF721 S100PBP IFNNP AC104058.1
ZNF644 AC006355.3 RPL5P21 TBCK AC009303.3 RPL6P2 PTBP2 ENPP7P12 ZNF708 ZNF416 RP13-254B10.1 SOS1 RP3-400B16.2 AC005488.11 MORF4L1P5 ZNF227 ZNF510 RP11-307E17.9 RPL5P14 ZNF704 BRAFP1 SKINT1L SYNDIG1 AC073109.2 RP11-792A8.1
RP5-972B16.2 HSPD1P11 GIGYF2 ENPP7P14 FCF1P7 U51561.1 CTD-2331H12.5 ZSCAN1 USP51 RP11-798G7.4 PRDM11 SEPTIN10P1 ZNF160 SMARCE1P1 RP11-614F17.1 SNX13 LRBA EPC2 RP11-46A10.6 FAM199X RPL7P57 ZNF518B ZNF780B SUGP2 ZNF91
ZGRF1 ZNF132 ZNF12 ZNF502 CTD-3199J23.6 ZKSCAN8 ZNF431 FKBP6 FRAS1 RPS6P22 RSPH6A AC005042.2 RP11-290L7.3 GPBP1 SRP68P1 ZNF43 SREK1 C1QTNF4 DBIP2 RP11-599B13.9 ZNF767P LL0XNC01-39B3.1 FNBP4 PTAR1 VN1R80P

Transcription factor: ZNF418 (zinc finger protein 418)
